microRNA set: tRNA pseudouridine synthase activity (GO:0106029)
Species: Homo sapiens
Database: miEAA, GO Annotations indirect mature

microRNAs (16):
- hsa-miR-4423-5p
- hsa-miR-143-5p
- hsa-miR-216b-3p
- hsa-miR-4695-3p
- hsa-miR-342-3p
- hsa-miR-3622b-5p
- hsa-miR-5586-3p
- hsa-miR-6499-3p
- hsa-miR-4638-5p
- hsa-miR-367-5p
- hsa-miR-744-3p
- hsa-miR-335-5p
- hsa-miR-6501-5p
- hsa-miR-1208
- hsa-miR-5693
- hsa-miR-1307-3p
